Diuron
Homo sapiens, Probes & Drugs

Targets (4):
- PETD: biochemical pActivity 6.93
- PSBA: biochemical pActivity 6.57
- PPX1: biochemical pActivity 6.47
- APEX1 (apurinic/apyrimidinic endodeoxyribonuclease 1): biochemical pActivity 4.5
